Organism: Mus musculus
Source: Enrichr library MGI Mammalian Phenotype 2017
Set type: genes associated with a phenotype

Genes (14):
Adamts6, Ap2b1, Dnah5, Evl, Foxh1, Ift27, Ift74, Mapk7, Mmp21, Myh10, Pcsk5, Pigv, Qrich1, Slit3

Gene set: MP:0011667 double outlet right ventricle with atrioventricular septal defect
